Organism: Homo sapiens
Source: Enrichr library lncHUB lncRNA Co-Expression
Set type: genes whose expression correlates most with the named gene across public RNA-seq samples
Resource: https://amp.pharm.mssm.edu/lnchub/

Genes (100):
ASAH2B, PRODH2, MTCH2, TRIM15, FOXA3, SLC39A5, TRIM10, OTC, MPST, CLRN3, SEC16B, PAH, CALML4, GK, CES2, GLYCTK, SLC25A20, PLS1, ABHD14A-ACY1, A1CF, SLC35D2, MGAT4B, HAAO, MOGAT3, SLC7A9,
ABCG5, PCK2, ANKS4B, ETFA, C3orf85, TMEM45B, BTNL3, ANGPTL3, GPR35, MYO1A, ARSL, ACY1, GJB1, F2, LGALS4, HDHD3, GALM, MOGAT2, SUCLG2, MYO7B, TMEM150B, SCLY, HSD17B11, UGT1A9, SGK2,
ZNF511-PRAP1, CDH17, ANKRD40CL, GPA33, EHHADH, XYLB, AGMAT, CCL15, ACAA2, PBLD, MTTP, CRYL1, TTC38, KLC4, DPYS, ABCG8, CDX1, CLYBL, FGFR4, SLC35D1, SLC67A1-AS, SEPHS2, TMEM176B, PRAP1, MAIP1,
HNF4A, HNF4G, BDH1, ASL, PLA2G12B, GIPC2, CDHR5, PANK1, LRRC19, NR1I2, SEMA4G, APOM, FABP1, EPS8L3, C12orf43, USH1C, PDSS1, VIL1, HNF1A, PPARA, TST, PXMP2, ABCC6, SLC67A1, KHK

Gene list: LINC02535
